cytoskeleton organization
Arabidopsis thaliana, Gene Ontology annotations

A process that is carried out at the cellular level which results in the assembly, arrangement of constituent parts, or disassembly of cytoskeletal structures.

Identifier: GO:0007010
Synonyms: cytoskeleton organisation
Parent terms: is a organelle organization
Child terms with annotated genes: microtubule cytoskeleton organization (192); actin cytoskeleton organization (123); cortical cytoskeleton organization (63); establishment or maintenance of cytoskeleton polarity (1)
Aspect: biological process
Further genes annotated only to more specific terms: 305
Evidence codes: IBA biological aspect of ancestor; IEA electronic annotation; IMP mutant phenotype; TAS traceable author statement

Genes annotated directly (9):
- AGD1 (ARF-GAP domain 1): acts upstream of or within, IMP PMID:18539780
- AT5G58450 (Tetratricopeptide repeat (TPR)-like superfamily protein): involved in, IBA
- ATSAC1 (Phosphoinositide phosphatase family protein): acts upstream of or within, IMP PMID:15805481
- MAP70-1 (microtubule-associated proteins 70-1): acts upstream of or within, TAS PMID:15860013 | involved in, IEA
- MAP70-2 (microtubule-associated proteins 70-2): acts upstream of or within, TAS PMID:15860013 | involved in, IEA
- MAP70-3 (microtubule-associated proteins 70-3): acts upstream of or within, TAS PMID:15860013 | involved in, IEA
- MAP70-4 (microtubule-associated proteins 70-4): acts upstream of or within, TAS PMID:15860013 | involved in, IEA
- MAP70-5 (microtubule-associated proteins 70-5): acts upstream of or within, TAS PMID:15860013 | involved in, IEA
- RanBPM (SPla/RYanodine receptor (SPRY) domain-containing protein): involved in, IBA

Genes annotated directly: involved in, IEA (26):
ACT1, ACT11, ACT12, ACT2, ACT3, ACT4, ACT7, ACT8, ACT9, ARP4, ARP5, ARP6, ARP7, ARP8, AT1G64320, AT1G64330, AT2G42100, AT5G41780, CAP1, CIP1, TUA1, VLN1, VLN2, VLN3, VLN4,
VLN5
